GO term: urea transmembrane transport
Species: Candidozyma auris
Database: Gene Ontology annotations
Description: The process in which urea, the water-soluble compound H2N-CO-NH2, is transported from one side of a membrane to the other by means of some agent such as a transporter or pore.
Identifier: GO:0071918
Synonyms: urea membrane transport
Parent terms: is a urea transport; is a transmembrane transport
Aspect: biological process
Evidence codes: IEA electronic annotation

Genes annotated directly (2):
- B9J08_004889: acts upstream of or within, IEA
- B9J08_002456: acts upstream of or within, IEA
